Relations of Homo sapiens ERICH6 in curated interaction databases, through Pathway Commons

ERICH6 interacts with CDC42 (BioGRID) [PMID 31478661]; GLCCI1 (IntAct/BioGRID) [PMID 28514442]; HSPB1 (IntAct/BioGRID) [PMID 25277244].